# hypercalcemia

Organism: Mus musculus
Source: Alliance of Genome Resources disease annotations
Evidence codes: IEA electronic annotation

Abnormally high level of calcium in the blood.

Associated genes (4):
- Casr (calcium-sensing receptor): implicated via orthology, IEA based on CASR (Hsa)
- Trmt5 (TRM5 tRNA methyltransferase 5): implicated via orthology, IEA based on TRM5 (Sce)
- Pth (parathyroid hormone): implicated via orthology, IEA based on Pth (Rno)
- Pth1r (parathyroid hormone 1 receptor): implicated via orthology, IEA based on Pth1r (Rno)

Further genes annotated to more specific terms (5):
- Gna11 (guanine nucleotide binding protein, alpha 11)
- Pik3r1 (phosphoinositide-3-kinase regulatory subunit 1)
- Cyp24a1 (cytochrome P450, family 24, subfamily a, polypeptide 1)
- Ap2s1 (adaptor-related protein complex 2, sigma 1 subunit)
- Slc34a1 (solute carrier family 34 (sodium phosphate), member 1)

Identifier: DOID:12678
Synonyms: hypercalcemia disease; hypercalcemias; Milk Alkali Syndrome
Parent terms: is a calcium metabolism disease; is a Water-Electrolyte Imbalance
Child terms with annotated genes: familial hypocalciuric hypercalcemia (3); SHORT syndrome (1); Infantile Hypercalcemia (2)
